Slc39a12
Mus musculus, miEAA, miRTarBase mature

microRNAs (2):
- mmu-miR-190a-5p
- mmu-miR-7b-5p
